# ephrin receptor binding

Organism: Mus musculus
Source: Gene Ontology annotations
Aspect: molecular function
Evidence codes: IBA biological aspect of ancestor; IEA electronic annotation; IPI physical interaction; ISO sequence orthology

Binding to an ephrin receptor.

Genes annotated directly (26):
- Abl1 (Abl proto-oncogene 1, non-receptor tyrosine kinase): enables, IPI with UniProtKB:D3ZZK3 (occurs in hippocampal neuron) PMID:24658113
- Anks1 (ankyrin repeat and SAM domain containing 1): enables, IPI with Epha8 PMID:17875921; IPI with Epha8 (has input Epha8) PMID:20100865; IBA
- Anks1b (ankyrin repeat and sterile alpha motif domain containing 1B): enables, IBA; ISO
- Aqp1 (aquaporin 1): enables, IPI with Ephb2 PMID:10839360
- Cbl (Cbl proto-oncogene): enables, IPI with Ephb1 PMID:18034775; IEA; ISO
- Chn1 (chimerin 1): enables, IPI with Epha4 PMID:17719550; IPI with Epha4 PMID:17785183; IPI with Ephb1 PMID:17785183; IBA
- Efna1 (ephrin A1): enables, IPI with Epha8 PMID:22568954; IPI with UniProtKB:P29317 (has input Epha2) PMID:22568954; IEA; IBA; 1 more
- Efna2 (ephrin A2): enables, IPI with UniProtKB:P29319 PMID:22568954; IPI with UniProtKB:P54757 (has input Epha5) PMID:22568954; IPI with Epha8 PMID:9053851; IEA; 1 more
- Efna3 (ephrin A3): enables, IPI with Epha8 PMID:9053851; IEA; IBA; ISO
- Efna4 (ephrin A4): enables, IEA; IBA; ISO
- Efna5 (ephrin A5): enables, IPI with Epha7 PMID:11089974; IPI with Epha8 PMID:9053851; IEA; IBA; 1 more
- Efnb1 (ephrin B1): enables, IPI with Epha2 (has input Epha2) PMID:14988728; IPI with PR:Q60610 (has input PR:Q60610) PMID:14988728; IEA; IBA; 1 more
- Efnb2 (ephrin B2): enables, IEA; IBA
- Efnb3 (ephrin B3): enables, ISO; IBA; IEA
- Epha4 (Eph receptor A4): enables, ISO; IEA
- Epha7 (Eph receptor A7): enables, ISO; IEA
- Fyn (Fyn proto-oncogene, Src family tyrosine kinase): enables, IEA; ISO
- Grb2 (growth factor receptor bound protein 2): enables, IPI with Ephb1 PMID:12925710; IEA; ISO
- Nck1 (non-catalytic region of tyrosine kinase adaptor protein 1): enables, IPI with PR:P29319 (has input PR:P29319) PMID:19505147; IBA
- Ngef (neuronal guanine nucleotide exchange factor): enables, IPI with Epha4 PMID:17143272
- Pik3cg (phosphatidylinositol-4,5-bisphosphate 3-kinase catalytic subunit gamma): enables, IEA; ISO
- Ptpn1 (protein tyrosine phosphatase, non-receptor type 1): enables, IEA; ISO
- Shc1 (src homology 2 domain-containing transforming protein C1): enables, IPI with Ephb1 PMID:12925710; IEA; ISO
- Sipa1l1 (signal-induced proliferation-associated 1 like 1): enables, IPI with Epha4 PMID:18094260
- Src (src proto-oncogene, non-receptor tyrosine kinase): enables, IPI with Ephb1 PMID:12925710; IEA; ISO
- Tiam1 (T cell lymphoma invasion and metastasis 1): enables, IPI with Efnb1 (has input Efnb1) PMID:14988728; IPI with Epha2 (has input Epha2) PMID:14988728

Genes annotated directly: enables, ISO (6):
App Cdk5 Cdk5r1 Crk Lyn Sdcbp

Identifier: GO:0046875
Synonyms: Eph receptor binding
Parent terms: is a signaling receptor binding
